# Mental retardation short stature hypertelorism

Organism: Homo sapiens
Source: Enrichr library Rare Diseases AutoRIF Gene Lists
Set type: genes associated with a disease
Resource: https://amp.pharm.mssm.edu/geneshot/

Genes (58):
ACTB, ACTG1, ARSL, ASXL3, ATRX, BBS2, BRAF, C2, C3, C5, C6, C7, CHAT, CHL1, CNTN4, CR2, ENOPH1, FGFR2, FGFR4, FOXC1, GAL, HNRNPD, HRAS, KATNB1, KRAS,
LAMA1, MAP2K1, MAP2K2, MOS, MSX2, NDRG4, NKX2-5, NSD1, OLAH, PAX8, PRKG2, PTER, PTPN11, PTPN2, RAF1, RASGEF1B, RPS6KA3, RSPRY1, SALL4, SCD, SHOX, SKI, SKIC2, SKIC3, SMCHD1,
SMS, SOS1, SRC, TBX5, TPR, TYMS, UBE2A, USP14
